deoxyribonuclease inhibitor activity
Gallus gallus, Gene Ontology annotations

Binds to and stops, prevents or reduces the activity of deoxyribonuclease.

Identifier: GO:0060703
Parent terms: is a nuclease inhibitor activity
Aspect: molecular function
Evidence codes: IEA electronic annotation

Genes annotated directly (1):
- DFFA (DNA fragmentation factor subunit alpha): enables, IEA
